Disease: allergic contact dermatitis
Species: Drosophila melanogaster
Database: Alliance of Genome Resources disease annotations
Description: A contact dermatitis that is an allergic skin reaction to foreign chemical or substances leading to red, itchy, weepy reaction where the skin has come into contact with a substance that the immune system recognizes as foreign.
Identifier: DOID:3042
Synonyms: Allergic Contact Dermatitides; allergic eczema; Allergic Eczematous Dermatitides; Allergic Eczematous Dermatitis; atopic eczema
Parent terms: is a contact dermatitis; is a Delayed Hypersensitivity
Child terms with annotated genes: atopic dermatitis (26)
Evidence codes: IEA electronic annotation

Associated genes (4):
- CCAP-R (Crustacean cardioactive peptide receptor): implicated via orthology, IEA based on NPSR1 (Hsa)
- Tl (Toll): implicated via orthology, IEA based on TLR4 (Hsa)
- Pvr (PDGF- and VEGF-receptor related): marker via orthology, IEA based on FLT1 (Hsa), KDR (Hsa)
- Tehao (tehao): implicated via orthology, IEA based on TLR4 (Hsa)

Further genes annotated to more specific terms (23):
- Bace (beta-site APP-cleaving enzyme)
- cact (cactus)
- CG17134 (uncharacterized protein)
- CG32354 (uncharacterized protein)
- CG32808 (uncharacterized protein)
- CG6508 (uncharacterized protein)
- conv (convoluted)
- Dif (Dorsal-related immunity factor)
- fw (furrowed)
- GstT1 (Glutathione S transferase T1)
- GstT2 (Glutathione S transferase T2)
- GstT3 (Glutathione S transferase T3)
- GstT4 (Glutathione S transferase T4)
- Hr96 (Hormone receptor-like in 96)
- nan (nanchung)
- Pgcl (Pepsinogen C-like)
- shg (shotgun)
- Stat92E (Signal-transducer and activator of transcription protein at 92E)
- Sur-8 (Sur-8)
- Tace (tace)
- Toll-9 (Toll-9)
- WASp (WASp)
- Zir (Zizimin-related)
